TG(14:0/18:2(9Z,12Z)/20:4(5Z,8Z,11Z,14Z))
Homo sapiens, Harmonizome dataset HMDB Metabolites of Enzymes

Link: http://www.hmdb.ca/metabolites/HMDB42530
Set type: metabolite
Association: protein-metabolite associations by manual literature curation
Measurement: association by literature curation

Genes (34):
APOA1, APOA4, APOA5, APOB, APOC3, APOE, CD36, CEL, CES1, CETP, CPT1A, CPT1B, CPT2, DGAT1, DGAT2, LIPA, LIPC, LIPE, LIPF, LIPG, LPL, MGLL, MOGAT1, MOGAT2, MOGAT3,
MTTP, P4HB, PLB1, PNLIP, PNLIPRP1, PNLIPRP2, PNPLA3, PNPLA4, SLC27A1
